# Atherosclerosis_Aorta Smooth Muscle Tissue_GSE1560

Organism: Homo sapiens
Source: Harmonizome dataset GEO Signatures of Differentially Expressed Genes for Diseases
Set type: disease perturbation
Association: gene-disease associations by differential expression of gene following disease perturbation
Measurement: gene expression by microarray

Increased expression (300):
BOP1, HERC3, RNF2, COL21A1, NEK6, CHRNB2, PGAM2, TMEM126B, PDIA5, ROPN1L, SERPINH1, DAZAP2, DDAH2, ARID5B, NSUN7, HEXIM1, EPB41L3, SMURF2, PDHA1, TF, SEMA3G, FLVCR1, PMM2, MARCHF9, FASTKD2,
KRT8, SLC2A8, ACTR3B, DCLK1, FLI1, BTC, RPL5, KIF21A, LONRF2, TBX22, CCR9, CRCP, GTF2A2, ADAM10, SLC22A3, SCN1B, RNF24, ACAD9, HOXB7, SQOR, RARRES2, ZBED1, ADRA1A, KIAA2013, GPATCH8,
DCAF6, TYR, BSG, POLE, QSOX1, WFDC5, ANO4, TRPC4AP, LRSAM1, ARCN1, CCL19, RBM5, BDH2, SIX1, CEP72, DIRAS2, CDKN1B, ZNF367, H4C5, MOV10L1, DNM2, TAPBP, ITGB1, NFE2, ANKRD26,
MARCHF6, TOE1, BACC1, EP400, CPSF1, NUP37, LHFPL3-AS2, INTS7, SORT1, CRAT, MKLN1, RELA, CPN2, ACBD4, ZCCHC24, NR4A2, CCDC88A, RFX4, EMG1, CARHSP1, ACSL1, RMP64, EPB41L1, SRGAP3, C22orf31,
ARNT2, GSN, FBXO36, ST8SIA3, ZNF444, DMAP1, PHF3, GLRB, DDX55, ATP6V1F, AKT1, KDM2B, ZNF395, PDE8B, PARD3, KERA, GHR, PIK3CB, PIH1D1, PDCD6, TLR1, JPT2, TSPAN8, TTBK2, HSPB8,
ZWINT, RPF1, BACH1, LRRC27, ALDH7A1, ALDOA, CCKAR, LAMP2, ALS2, TDRD9, ALPI, ADNP2, LZTR1, AGBL1, SRP68, ATP13A1, SREBF1, PSMA7, CXCL16, HPRT1, ZNF525, TFF2, UFD1, NUDT15, HGF,
ALB, ATAD2B, BAZ2A, MXRA8, MRPS28, ESR1, ZNF48, NEU3, CDC42BPA, CCNB2, P3H3, SUSD6, THOC1, KBTBD11, SPATS1, CDA, EIF3E, SHF, KLK10, LINC00674, GLIPR2, UQCRB, UBE2Z, KCNH3, H4C9,
SULT1A2, TMEM50B, CASKIN1, RPSAP52, NUDT19, SGCB, EED, PRRC2B, ERBB2, TGFB3, RP1, VTI1B, POU2AF3, ECM1, TPM1, TH, ANKRD27, SETD4, H4C3, CCNY, RBP1, HRAS, BSCL2, RNF150, STX16,
PSPC1, LTBR, RMND1, GDPD1, NR1D2, C3, DSCC1, TRPM6, LYST, ELOVL5, NPR1, IRF3, SAMD7, QPCTL, RPS19, CD53, MAPKAP1, PRIMA1, TMEM107, GPR3, ITGB3, AZI2, KLHL34, PAQR5, ARF3,
SLC14A1, CGA, MYLK, POLR2J4, DYM, MARVELD1, GPRC5A, OR2AG2, ST8SIA1, TMEM37, GALNT4, CHAC2, CACNA1H, PEX14, GRIP1, MEG3, RLIM, IRF2BP1, TRIM69, ZNHIT1, CAT, CD109, GFPT2, MAP1LC3B, SMC4,
ARHGEF19, PWWP2B, TNS4, TRPM2, C12orf43, ADGRL2, RBM26, TTN, OXSR1, CXCR6, EEF1AKMT1, BAG3, CXCL10, MLLT10, SHD, PPP1R16A, RPL13, EDC4, MUC20, KCNS1, KLK3, CYP27B1, MYOZ1, SMARCA4, SORBS3,
TSPAN13, PEX16, CNDP2, APBA2, CEP295, POLR2E, CPD, VIPAS39, RPL27A, ZNF644, B4GALT1, TMEM130, TMEM167A, MAOB, ZNF835, NCAPD3, CELF2, DESI2, ASPN, FYCO1, SERPINF1, DLK1, GNPTAB, ZBTB20, HPCAL1

Decreased expression (300):
FOXG1, SBF2, PIK3R1, CDK2AP1, STK25, BCOR, PLSCR3, IFNGR1, SULT1A3, FER, DUSP19, CRYGB, MAPK8, LRRC3, RARG, PANX1, H2AZ1, PRKAG2, DSE, PRPH, METTL15, GUCA1B, USP25, CEBPA, PARG,
TEAD2, PCDH12, TCF3, ME3, SHMT2, PHAX, SERPINA7, RHOU, EIF2S2, PPM1F, PRMT6, SEC23B, SLC17A6, NDUFAB1, DNAH2, RBPJ, CLTRN, PAPPA, PLEKHH3, MORC3, SPTAN1, PDE2A, CD48, ZNF782, ATP6V1A,
NXF5, COPG2, TESK1, CLDN10, DCTPP1, ADCYAP1R1, GPC3, RTN3, SMG5, ITSN1, ARFGAP3, PRLR, IL1R2, CRYBB2P1, IRF7, SERPINB8, VEGFA, CTRL, MDM4, RSU1, CBLN3, RSAD1, EIF4H, DGAT2, H2AZ2,
LMF1, UBE2N, ANAPC13, RPL18, KYAT3, AVPR2, FEM1C, UBQLN1, ZNF217, DOCK7, TDRD3, CCL11, MYO19, ATOX1, IGF2BP1, HSP90AB1, MIDEAS, EPHA7, VWA3A, AKAP14, EPHX1, GOLPH3L, STAP1, TRIM29, GUSB,
RPS7, CEACAM19, NFATC2, ZBTB1, SCG2, UPF3B, RBM33, CA2, RSPRY1, ENSA, PPP2R5A, TSHZ2, FOSB, CNTN4, GTSF1L, ZNF205, ARID4B, GTF2I, NSMCE1, POGLUT2, KIF23, TLN1, C1orf226, MRPL32, RANBP9,
IL13RA2, LNX2, RABEP1, ZC3H10, SCP2, MAP2K4, NFKB2, RPS26, SPOUT1, CDYL2, FCHSD1, RARRES1, ADGRA2, CD79B, PHF2, GNAO1, RMI1, SH3GLB1, LUC7L, XYLT2, ZNF670, SPMAP2L, GJB1, MAGEB2, MYBL2,
SCYL2, EIF4E, CAPZA1, TSPAN14, TIPARP, EXOSC2, ATF4, ARID1B, CENPA, TMSB4X, UFM1, ACACA, CSNK2B, SOHLH1, SPAM1, DHX37, UBE2M, SEC61A2, ZNF710, KDR, JAZF1, NUDT8, MRPL35, VAV2, TSPAN15,
CAPN12, SNCA, TMEM168, CFAP263, HMGN4, ZBTB16, ADPGK, MYLIP, IGBP1, GABRA1, PLCG1, IPO9, CYP39A1, GAS8-AS1, B3GAT1, GLP1R, ATP5MK, TNKS2, GNPNAT1, ACP2, DRD3, TXK, VAT1, ALDH1A1, ZIK1,
HES5, TBC1D25, VWCE, CYP4F2, OPRL1, GUK1, P2RY12, CRIP3, BLMH, RBM18, TIMM23, PTGR1, MUC15, DNPEP, UXS1, MTREX, VSIG1, FA2H, CRMP1, MRPS11, GRAP2, POGZ, SERPINB2, TFAP2C, PLA2G3,
SLC30A7, MTDH, POLR3C, CCDC138, ZNF432, TEAD3, EFNB2, APC2, RBM24, PDLIM2, CRTC2, CPNE2, TRPM4, SYK, ANO1, SETD1A, PSPN, LST1, APPL1, RDH5, BMP2K, GATA3, ABCC4, NUDT14, G0S2,
LRRFIP1, HOXD11, CPM, USP46, FBP2, RPL7, PGLS, RAB6B, KLF12, TEX10, SOX7, PIGS, MCEE, ECPAS, GPR171, PPP1R12C, ACSF3, RCN1, MRPL16, FARS2, DYSF, SLC35D2, TTR, PRL, WRN,
ACE, TRIM68, CREM, DLG4, SDHD, AMZ2, PRAMEF12, HIGD2A, NSD2, IGSF6, SIRAL1, COL11A1, MESP2, SAT2, FKBPL, CEP97, KLHL22, SOCS4, RENBP, LRFN3, TOMM7, RNF182, SCN2B, SEL1L3, NPM3

Study: GSE1560
Link: http://www.ncbi.nlm.nih.gov/geo/query/acc.cgi?acc=GSE1560
